Relations of Homo sapiens HOXB1 in MSigDB transcription factor motif sets, through Pathway Commons

HOXB1 has its expression controlled by ATF1; CUX1; GATA1; GTF2A1; GTF2A2; HSF1; LEF1; MAZ; MYOG; NF1; PAX4; PDX1; POU2F1; POU3F2; REPIN1; RUNX1; SMAD1; SMAD3; SMAD4; SPZ1; SREBF1; TP53.